Organism: Homo sapiens
Source: Harmonizome dataset CTD Gene-Disease Associations
Set type: disease
Association: gene-disease associations by manual literature curation
Measurement: association by literature curation

Genes (709):
NPPB, ADRB2, SST, POMC, NR3C1, INS, AGT, REN, CASP3, MAPK3, MAPK1, TNF, VEGFA, BAX, IL6, CXCL8, IL1B, FOS, BCL2, CAT, CYP3A4, NPPA, ABCB1, CCL2, NOS2,
EDN1, TP53, AKT1, VCAM1, SOD2, PTGS2, SLC22A2, JUN, IL10, ADRB1, EGR1, TGFB1, RELA, SLC22A1, NOS3, CALCA, EDNRB, MPO, CASP9, MAPK8, ICAM1, SERPINE1, NPY, CLU, BCL2L1,
GSK3B, CDKN1A, SPP1, GSTP1, CRH, NFKB1, SLC22A3, IFNG, NFKBIA, NR3C2, FAS, IL4, MYC, CCL3, SOD1, FASLG, ABCC2, MMP9, SGK1, IGF1, F3, TIMP1, DDIT3, LCN2, THBS1,
PPP1R1B, NGF, EGFR, ASNS, HMOX1, PTGS1, ABCC3, COL3A1, RB1, MT1A, KCNH2, FN1, ABCB11, BDNF, ADRB3, AQP2, CCN2, ALB, G6PD, GNAS, CYCS, PPARA, STAT3, CDKN1B, PRKCA,
TAC1, CREB1, EPO, CAV1, CASP8, CD44, PLAT, EGF, PRKCD, PARP1, APP, CDK2, SLC22A6, CASP7, GCLC, MAPK14, IGFBP5, ABCG2, IL2, ATP1A1, HSPB1, NR1I2, CDK1, GCG, GAD1,
SLC12A1, CYP1A1, HSD11B2, ACE, IL18, SULT1A1, PRL, GSTM1, CP, CYP3A5, VIM, CYP2D6, GNAI2, TAT, MBP, HIF1A, MCL1, ABCC4, SLC22A8, GPX3, MAOA, S100A11, CYP2C9, S100A9, ABCC1,
GPX1, CYP1A2, FHL1, CASP2, KLK1, SLC22A5, CYP11B2, PENK, PRKCB, CTNNB1, S100A4, CXCL1, CYBA, FOXO1, PCNA, CYBB, BIRC5, FGF2, TUBB, CFLAR, IL1A, PPARGC1A, TAGLN, TGFB2, HSPA5,
CCNB1, CDK4, TH, COL1A1, CES2, MYH7, ACO2, MAPK9, HSD11B1, AGTR2, BNIP3, JUNB, CCNA2, PLA2G4A, CASP6, VCAN, GDF15, IL5, HSF1, BAD, TLR4, CCND1, BBC3, NQO1, XDH,
RAC1, PER1, GADD45A, RGS4, IRS1, ALDH1A1, TYMS, NOS1, TUBA4A, MDM2, PRLR, FLT1, ADAMTS1, BDKRB2, NTF3, TNFSF10, LPL, DEPP1, AOC1, LMCD1, SLC22A7, CXCL10, CNR1, TNFRSF1A, AVP,
GSTT1, HAVCR1, CCNE1, MAP2K1, ERBB2, GEM, MMP2, SLC2A1, CTSB, MGMT, SLC22A4, SCNN1A, CX3CL1, PPARG, CD36, C3, SCNN1G, H2AX, THY1, ATP2A2, IGF1R, APOE, PRKCE, VLDLR, RUNX3,
TNC, CXCL12, ERBB4, KNG1, UGT1A1, PLA1A, APOB, XIAP, GFAP, TGM2, DLAT, BIRC2, MAP2K2, DUSP1, LAMB1, RRM2, CCN1, CITED2, B2M, NOX4, TXNIP, CCL5, CCND3, ANXA1, ADA,
HPGD, IGFBP3, HSPD1, CDH1, CCL4, HSPE1, COMT, MTOR, TMSB4X, BAK1, SLC2A3, EIF4EBP1, RYR2, LEP, ACTA2, FKBP5, CTSL, OAT, BID, CRYAB, NUPR1, TPM1, MMP13, PCK1, FDFT1,
TOB1, AKR1D1, ALDOC, E2F1, HSPA8, EGR2, HSPA2, GAS6, KLF6, PRNP, SPARC, GCLM, WIPI1, COL4A1, EDNRA, GSTT2, ID2, TOP2A, CYP2E1, SAT1, LGALS3, SERPINA3, PMAIP1, IL12B, MARCKS,
CAMK2A, NCF2, GJA1, C1QA, DDIT4, TGFBR2, PDYN, PDK1, TPMT, SLC12A3, UCP2, BMAL1, MMP3, RGS2, FABP3, AXL, PPP2CA, RPS6KB1, PKM, TNNI3, BSCL2, HMOX2, PTK2, PDCD5, DPYSL3,
CCNG2, CASP1, BCAT1, ADM, APEX1, IL13, PLAU, ODC1, PF4, CEACAM1, FABP1, HCLS1, SMAD2, CREM, BTG1, KLF4, CD4, G0S2, BUB3, SDC1, CCNB2, THBS2, UGT1A8, ABCA1, NFKBIZ,
MT-CO2, LMNA, CHEK2, CXCL2, DMD, TYMP, ACADM, PRC1, KPNA2, HSPA1B, GSTM2, DRD1, SELL, MAP3K6, ARL6IP5, CD74, SESN1, SOCS3, AURKB, TSC22D1, SELE, FSHB, CTSS, PLN, GSTA2,
HLA-F, IKBKB, PTPRD, HPSE, HMGCS2, FOSB, CASP12, NFE2L2, CYP1B1, RAMP1, FOXO3, CYP2C8, IGFBP1, SQLE, DTX4, SPHK1, FYN, SP1, GRM1, ATF4, ATF3, CAPN2, GADD45G, ATM, UGT1A6,
PTGIS, G6PC1, ANKRD1, SLC5A1, CYP8B1, CREBBP, BTG3, PPARD, GRK2, ARHGAP5, DKK1, ARRB2, LDHB, GATA3, TIMP2, AKR1C3, CTSD, CALR, HADH, AGTR1, CALB1, SCD, TRIM63, GUSB, MAP7,
CDC42, GLUL, PTP4A1, ALDH2, BDKRB1, HTR2A, APAF1, ANXA2, IGKC, GAMT, ADRA1B, DBH, FASN, HSPA1A, CXCL5, HOMER1, NEDD4L, RFC3, RUNX1, FKBP1B, CCNG1, BCL2L11, TPM4, GSR, PLK2,
POR, LSG1, CD151, KDR, ECHS1, ATP7A, ATG3, PDE4B, BIRC3, SPTAN1, CD274, LTBR, KRT8, ITGAM, HMGB2, ADORA2A, SCNN1B, CYC1, SLCO3A1, KCNK1, NT5C2, RBM17, SRC, ETS2, INSIG1,
IFRD1, ITPR1, BRCA1, SLC1A5, MSMO1, LGALS1, NRP1, RHOJ, EMP2, HDAC4, NDUFV2, DPYD, AKAP12, AURKA, HMGCR, ALDH18A1, TFAP2A, EIF3A, ITGA5, DRD2, PPP3CA, NT5E, NES, ZFP36, A2M,
CDKN2A, NCF1, MMP1, LBP, H6PD, DHRS3, MMP14, HMGB1, SLC25A24, GK, PDHB, CH25H, CSF2, XBP1, ENO1, AQP1, CASP4, APOA1, FCGR2B, DCT, SH3BGRL3, CHAC1, VWF, BTG2, MAPT,
KCNJ2, SOD3, DAP, ACTN1, KAT2B, BMP4, ABCB4, INHA, SUCLG1, SORBS1, STAT1, ACTB, SRGN, EMP3, ACIN1, TRIM2, FBLIM1, PDIA4, CPT1A, ADORA1, NME1, SPON1, CD14, TFRC, HRAS,
HERPUD1, NAIP, NDUFS2, SLCO1B3, KMT2A, PXN, DCXR, BLM, SREBF1, CEBPB, UCP1, HK2, CD9, MME, VEGFC, TUBA1A, BAMBI, PVALB, GOT2, PDLIM7, COBL, FBL, SEPTIN4, ADRA2A, FOSL1,
ERBB3, HBEGF, ACHE, BCL2L2, SLC20A1, FOSL2, SKP2, EP300, NPC1L1, AHCYL1, RFTN1, STAR, IER5, CALD1, IFITM1, TNFSF11, GRIN1, CNN2, STK17A, SLC44A1, SATB1, INHBE, CLDN1, CTNNBIP1, CA2,
TIMP3, RAD51, S100A8, SLC30A1, GSTO1, PER2, FGFR3, PHGDH, PAIP1, RASA3, MCM4, PMP22, VDAC1, BUB1, F2, S100B, CSF1, COQ8A, RBBP4, CAMK2D, GSTA4, CD38, LTF, TMEM97, GUCY1B1,
CPS1, COL15A1, KIF3A, TRIM28, MAP3K5, HSD17B4, DCN, LHB, NR4A1, ACTG2, POLA1, TGFA, ANXA5, GRK6, CSK, MCAM, SERPING1, MT2A, HTR3A, TPI1, SIRT1, HMGA2, SERPINB2, BAG2, MPZL1,
UNG, PLK1, TSPO, TNFSF9, TMSB10, ANXA3, SERPINA1, PSAP, SLC22A11, CYP27A1, TGFB3, OMD, MAP3K12, ADAM19, PICALM, GAS2, PPP1R2, STAT6, DUSP10, SRXN1, NEFL, OPRK1, NOL3, NAB1, TPP2,
SERPINB1, MGST1, UGT1A9, GSTA3, UGT1A10, SLC6A4, NEFH, HDAC1, ALAS2

Set: Hypokalemia
Link: http://ctdbase.org/detail.go?type=disease&acc=MESH:D007008
